# lung cancer

Organism: Danio rerio
Source: Alliance of Genome Resources disease annotations
Further genes annotated only to more specific terms: 397
Evidence codes: IEA electronic annotation

A respiratory system cancer that is located in the lung.

Associated genes (220):
- sox9a: implicated via orthology, IEA based on SOX9 (Hsa) | marker via orthology, IEA based on SOX9 (Hsa)
- braf: implicated via orthology, IEA based on BRAF (Hsa)
- slco1d1 (solute carrier organic anion transporter family, member 1D1): marker via orthology, IEA based on SLCO1B3 (Hsa)
- zgc:103601: implicated via orthology, IEA based on NAT2 (Hsa)
- ncoa6: implicated via orthology, IEA based on NCOA6 (Hsa)
- nos2a: implicated via orthology, IEA based on NOS2 (Hsa)
- sftpba: marker via orthology, IEA based on SFTPB (Hsa)
- tert: marker via orthology, IEA based on TERT (Hsa)
- axin1: marker via orthology, IEA based on AXIN1 (Hsa) | implicated via orthology, IEA based on AXIN1 (Hsa)
- msh2: implicated via orthology, IEA based on MSH2 (Hsa)
- rac1a: implicated via orthology, IEA based on RAC1 (Hsa)
- gata1b: marker via orthology, IEA based on GATA1 (Hsa)
- xpc: implicated via orthology, IEA based on XPC (Hsa)
- lrp1bb: implicated via orthology, IEA based on LRP1B (Hsa)
- srsf6a: marker via orthology, IEA based on SRSF6 (Hsa)
- fasn: marker via orthology, IEA based on FASN (Hsa)
- calr: marker via orthology, IEA based on CALR (Hsa)
- dnmt3bb.3: marker via orthology, IEA based on DNMT3B (Hsa)
- epx: implicated via orthology, IEA based on MPO (Hsa)
- dre-mir-21-2: marker via orthology, IEA based on MIR21 (Hsa)
- ctnnb2: marker via orthology, IEA based on CTNNB1 (Hsa)
- ttr: marker via orthology, IEA based on TTR (Hsa)
- adam28: implicated via orthology, IEA based on ADAM28 (Hsa)
- foxm1: implicated via orthology, IEA based on Foxm1 (Mmu)
- mir122: marker via orthology, IEA based on MIR122 (Hsa)
- gstm.2: implicated via orthology, IEA based on GSTM1 (Hsa)
- cdkn1ca: implicated via orthology, IEA based on Cdkn1c (Rno) | marker via orthology, IEA based on Cdkn1c (Rno)
- cdkn1bb: marker via orthology, IEA based on Cdkn1b (Rno)
- irs4a: implicated via orthology, IEA based on IRS4 (Hsa)
- ireb2: implicated via orthology, IEA based on IREB2 (Hsa)
- irf1a: implicated via orthology, IEA based on IRF1 (Hsa)
- slco1f1: marker via orthology, IEA based on SLCO1B3 (Hsa)
- ccng1: marker via orthology, IEA based on CCNG1 (Hsa)
- slc67a1 (solute carrier family 67 member 1): implicated via orthology, IEA based on SLC67A1 (Hsa)
- rnaset2: implicated via orthology, IEA based on RNASET2 (Hsa)
- rac1b: implicated via orthology, IEA based on RAC1 (Hsa)
- mhc1zfa: implicated via orthology, IEA based on AZGP1 (Hsa)
- iqsec1b: implicated via orthology, IEA based on IQSEC1 (Hsa)
- fgf9: implicated via orthology, IEA based on Fgf9 (Mmu)
- wt1b: marker via orthology, IEA based on WT1 (Hsa)
- slco1e1 (solute carrier organic anion transporter family, member 1E1): marker via orthology, IEA based on SLCO1B3 (Hsa)
- mhc1zea: implicated via orthology, IEA based on AZGP1 (Hsa)
- mat2aa: implicated via orthology, IEA based on MAT2A (Hsa)
- kdm4b: marker via orthology, IEA based on KDM4B (Hsa)
- nfkbiab (nuclear factor of kappa light polypeptide gene enhancer in B-cells inhibitor, alpha b): implicated via orthology, IEA based on NFKBIA (Hsa)
- cttn (cortactin): implicated via orthology, IEA based on CTTN (Hsa)
- chrna3: implicated via orthology, IEA based on CHRNA3 (Hsa)
- pot1: implicated via orthology, IEA based on POT1 (Hsa)
- recql: implicated via orthology, IEA based on RECQL (Hsa)
- stim1b: implicated via orthology, IEA based on STIM1 (Hsa)
- trit1 (tRNA isopentenyltransferase 1): implicated via orthology, IEA based on MOD5 (Sce)
- map2k4b: implicated via orthology, IEA based on MAP2K4 (Hsa)
- cyp1a: implicated via orthology, IEA based on CYP1A1 (Hsa)
- mbd1b: implicated via orthology, IEA based on MBD1 (Hsa)
- chrnb5a (cholinergic receptor, nicotinic, beta 5a): implicated via orthology, IEA based on CHRNB4 (Hsa)
- mhc1zca: implicated via orthology, IEA based on AZGP1 (Hsa)
- zgc:101040: implicated via orthology, IEA based on NAT2 (Hsa)
- csf1rb: marker via orthology, IEA based on CSF1R (Hsa) | implicated via orthology, IEA based on CSF1R (Hsa)
- si:dkey-78a14.5: implicated via orthology, IEA based on NAT2 (Hsa)
- nfkbiaa: implicated via orthology, IEA based on NFKBIA (Hsa)
- kras (KRas proto-oncogene, GTPase): marker via orthology, IEA based on KRAS (Hsa)
- nf2a: implicated via orthology, IEA based on NF2 (Hsa)
- cxcr4a: marker via orthology, IEA based on CXCR4 (Hsa)
- chd4b: implicated via orthology, IEA based on CHD4 (Hsa)
- comta: implicated via orthology, IEA based on COMT (Hsa)
- ctnnb1: marker via orthology, IEA based on CTNNB1 (Hsa)
- rad52 (RAD52 homolog, DNA repair protein): implicated via orthology, IEA based on RAD52 (Hsa)
- mhc1zja: implicated via orthology, IEA based on AZGP1 (Hsa)
- mhc1uba: implicated via orthology, IEA based on AZGP1 (Hsa)
- ptpn11b: implicated via orthology, IEA based on PTPN11 (Hsa)
- dnmt3ab (DNA methyltransferase 3 alpha b): marker via orthology, IEA based on DNMT3A (Hsa)
- setdb1b: implicated via orthology, IEA based on SETDB1 (Hsa)
- si:dkey-78a14.4: implicated via orthology, IEA based on NAT2 (Hsa)
- clptm1l: implicated via orthology, IEA based on CLPTM1L (Hsa)
- fgfr2: implicated via orthology, IEA based on FGFR2 (Hsa)
- nfkb1: marker via orthology, IEA based on NFKB1 (Hsa)
- hbl2: implicated via orthology, IEA based on MBL2 (Hsa)
- xrcc1: implicated via orthology, IEA based on XRCC1 (Hsa)
- tncb: marker via orthology, IEA based on TNC (Hsa)
- map2k4a: implicated via orthology, IEA based on MAP2K4 (Hsa)
- chrna7a: implicated via orthology, IEA based on CHRNA7 (Hsa)
- itgav: implicated via orthology, IEA based on ITGAV (Hsa)
- rictorb: implicated via orthology, IEA based on RICTOR (Hsa)
- trpc4a: implicated via orthology, IEA based on TRPC4 (Hsa)
- gpx3: marker via orthology, IEA based on GPX3 (Hsa)
- gpx1a: implicated via orthology, IEA based on GPX1 (Hsa)
- dre-mir-21-1: marker via orthology, IEA based on MIR21 (Hsa)
- hnrnpl: implicated via orthology, IEA based on HNRNPL (Hsa)
- prdm1c (PR domain containing 1c, with ZNF domain): marker via orthology, IEA based on PRDM1 (Hsa)
- fut7: marker via orthology, IEA based on FUT7 (Hsa)
- gstt1a: implicated via orthology, IEA based on GSTT1 (Hsa)
- mycb: marker via orthology, IEA based on MYC (Hsa)
- shox2: implicated via orthology, IEA based on SHOX2 (Hsa)
- zgc:86839: implicated via orthology, IEA based on CKS1 (Sce)
- cks1b: implicated via orthology, IEA based on CKS1 (Sce)
- robo1: implicated via orthology, IEA based on Robo1 (Mmu)
- mhc1zba: implicated via orthology, IEA based on AZGP1 (Hsa)
- alx4b: implicated via orthology, IEA based on ALX4 (Hsa)
- gstm.1: implicated via orthology, IEA based on GSTM1 (Hsa)
- dnmt3ba: marker via orthology, IEA based on DNMT3B (Hsa)
- hs3st2: implicated via orthology, IEA based on HS3ST2 (Hsa)
- ercc6: implicated via orthology, IEA based on ERCC6 (Hsa)
- csf1ra: implicated via orthology, IEA based on CSF1R (Hsa) | marker via orthology, IEA based on CSF1R (Hsa)
- cblb: implicated via orthology, IEA based on CBLB (Hsa)
- comtb: implicated via orthology, IEA based on COMT (Hsa)
- tp63: implicated via orthology, IEA based on TP63 (Hsa)
- dnmt1: marker via orthology, IEA based on DNMT1 (Hsa)
- acsl3b: marker via orthology, IEA based on ACSL3 (Hsa)
- irf1b: implicated via orthology, IEA based on IRF1 (Hsa)
- nod2: implicated via orthology, IEA based on NOD2 (Hsa)
- ptpn11a: implicated via orthology, IEA based on PTPN11 (Hsa)
- chrna5: implicated via orthology, IEA based on CHRNA5 (Hsa)
- rtel1: implicated via orthology, IEA based on RTEL1 (Hsa)
- calr3a: marker via orthology, IEA based on CALR (Hsa)
- tnca: marker via orthology, IEA based on TNC (Hsa)
- col6a4a: implicated via orthology, IEA based on COL6A5 (Hsa)
- sf3b4: implicated via orthology, IEA based on SF3B4 (Hsa)
- dnmt3bb.1 (DNA methyltransferase 3 beta, tandem duplicate b.1): marker via orthology, IEA based on DNMT3B (Hsa)
- setdb1a: implicated via orthology, IEA based on SETDB1 (Hsa)
- mmp30: marker via orthology, IEA based on MMP3 (Hsa)
- si:rp71-1f1.5: implicated via orthology, IEA based on NAT2 (Hsa)
- nf2b: implicated via orthology, IEA based on NF2 (Hsa)
- col10a1b: implicated via orthology, IEA based on COL10A1 (Hsa)
- egfra (epidermal growth factor receptor a (erythroblastic leukemia viral (v-erb-b) oncogene homolog, avian)): implicated via orthology, IEA based on EGFR (Hsa)
- lrp1ba: implicated via orthology, IEA based on LRP1B (Hsa)
- ace: implicated via orthology, IEA based on ACE (Hsa)
- nos2b: implicated via orthology, IEA based on NOS2 (Hsa)
- mcl1a: implicated via orthology, IEA based on MCL1 (Hsa)
- mpzl3: implicated via orthology, IEA based on MPZL3 (Hsa)
- acsl3a: marker via orthology, IEA based on ACSL3 (Hsa)
- trpc7b: implicated via orthology, IEA based on TRPC7 (Hsa)
- col10a1a: implicated via orthology, IEA based on COL10A1 (Hsa)
- mpx: implicated via orthology, IEA based on MPO (Hsa)
- prkn: implicated via orthology, IEA based on PRKN (Hsa)
- faslg: implicated via orthology, IEA based on FASLG (Hsa)
- gstt1b (glutathione S-transferase theta 1b): implicated via orthology, IEA based on GSTT1 (Hsa)
- axin2 (axin 2 (conductin, axil)): implicated via orthology, IEA based on AXIN2 (Hsa)
- cxcr4b: marker via orthology, IEA based on CXCR4 (Hsa)
- igf1rb: implicated via orthology, IEA based on IGF1R (Hsa)
- sox9b: implicated via orthology, IEA based on SOX9 (Hsa) | marker via orthology, IEA based on SOX9 (Hsa)
- mlh1: implicated via orthology, IEA based on MLH1 (Hsa)
- rictora: implicated via orthology, IEA based on RICTOR (Hsa)
- hbba2: marker via orthology, IEA based on HBB (Hsa)
- prdm1a: marker via orthology, IEA based on PRDM1 (Hsa)
- trpc7a: implicated via orthology, IEA based on TRPC7 (Hsa)
- egfrb: implicated via orthology, IEA based on EGFR (Hsa)
- idh2: implicated via orthology, IEA based on IDH2 (Hsa)
- gc: marker via orthology, IEA based on GC (Hsa)
- ercc5: marker via orthology, IEA based on ERCC5 (Hsa)
- foxa1: implicated via orthology, IEA based on FOXA1 (Hsa)
- dvl3a: implicated via orthology, IEA based on DVL3 (Hsa)
- mat2ab: implicated via orthology, IEA based on MAT2A (Hsa)
- cyp24a1 (cytochrome P450 family 24 subfamily A member 1): implicated via orthology, IEA based on CYP24A1 (Hsa) | marker via orthology, IEA based on CYP24A1 (Hsa)
- dnmt3bb.2 (DNA methyltransferase 3 beta, tandem duplicate b.2): marker via orthology, IEA based on DNMT3B (Hsa)
- src (SRC proto-oncogene, non-receptor tyrosine kinase): implicated via orthology, IEA based on SRC (Hsa)
- fosl2l: implicated via orthology, IEA based on FOSL2 (Hsa)
- pagr1: implicated via orthology, IEA based on PAGR1 (Hsa)
- esco2: marker via orthology, IEA based on ESCO2 (Hsa)
- sult1st4: implicated via orthology, IEA based on SULT1A1 (Hsa)
- map3k8: implicated via orthology, IEA based on MAP3K8 (Hsa)
- ptgs2a: implicated via orthology, IEA based on Ptgs2 (Rno)
- mef2d: marker via orthology, IEA based on MEF2D (Hsa)
- mbd1a: implicated via orthology, IEA based on MBD1 (Hsa)
- dre-mir-152: marker via orthology, IEA based on MIR152 (Hsa)
- ddr2b: implicated via orthology, IEA based on DDR2 (Hsa)
- wt1a: marker via orthology, IEA based on WT1 (Hsa)
- mhc1zda: implicated via orthology, IEA based on AZGP1 (Hsa)
- dnmt3aa: marker via orthology, IEA based on DNMT3A (Hsa)
- atr (ATR checkpoint kinase): implicated via orthology, IEA based on ATR (Hsa)
- casp8: implicated via orthology, IEA based on CASP8 (Hsa)
- cyp2y3 (cytochrome P450, family 2, subfamily Y, polypeptide 3): implicated via orthology, IEA based on CYP2A6 (Hsa)
- hnrnpl2: implicated via orthology, IEA based on HNRNPL (Hsa)
- dab2ipb: implicated via orthology, IEA based on DAB2IP (Hsa)
- erbb2: implicated via orthology, IEA based on ERBB2 (Hsa)
- kdm4aa: marker via orthology, IEA based on KDM4A (Hsa)
- hbl1 (hexose-binding lectin 1): implicated via orthology, IEA based on MBL2 (Hsa)
- pik3ca: implicated via orthology, IEA based on PIK3CA (Hsa)
- ppp2r1ba: implicated via orthology, IEA based on PPP2R1B (Hsa)
- ccl39.6: marker via orthology, IEA based on CCL22 (Hsa)
- alx4a: implicated via orthology, IEA based on ALX4 (Hsa)
- xrn2: implicated via orthology, IEA based on XRN2 (Hsa)
- trpc4b: implicated via orthology, IEA based on TRPC4 (Hsa)
- chd4a: implicated via orthology, IEA based on CHD4 (Hsa)
- mhc1uma: implicated via orthology, IEA based on AZGP1 (Hsa)
- mbd4: implicated via orthology, IEA based on MBD4 (Hsa)
- tp73: implicated via orthology, IEA based on TP73 (Hsa)
- ca12: implicated via orthology, IEA based on CA12 (Hsa) | marker via orthology, IEA based on CA12 (Hsa)
- kdm4ab: marker via orthology, IEA based on KDM4A (Hsa)
- arid2 (AT-rich interaction domain 2): implicated via orthology, IEA based on ARID2 (Hsa)
- mki67 (marker of proliferation Ki-67): marker via orthology, IEA based on MKI67 (Hsa)
- mcl1b: implicated via orthology, IEA based on MCL1 (Hsa)
- slco1f2: marker via orthology, IEA based on SLCO1B3 (Hsa)
- fosl2: implicated via orthology, IEA based on FOSL2 (Hsa)
- dagla: implicated via orthology, IEA based on DAGLA (Hsa)
- prdm1b: marker via orthology, IEA based on PRDM1 (Hsa)
- mbl2: implicated via orthology, IEA based on MBL2 (Hsa)
- ptgs2b: implicated via orthology, IEA based on Ptgs2 (Rno)
- tpra: implicated via orthology, IEA based on MLP1 (Sce), MLP2 (Sce)
- dab2ipa: implicated via orthology, IEA based on DAB2IP (Hsa)
- igf1ra: implicated via orthology, IEA based on IGF1R (Hsa)
- gpx1b: implicated via orthology, IEA based on GPX1 (Hsa)
- iqsec1a: implicated via orthology, IEA based on IQSEC1 (Hsa)
- ddr2a: implicated via orthology, IEA based on DDR2 (Hsa)
- srsf6b: marker via orthology, IEA based on SRSF6 (Hsa)
- zmp:0000001132: marker via orthology, IEA based on FUT7 (Hsa)
- rbm10 (RNA binding motif protein 10): implicated via orthology, IEA based on RBM10 (Hsa)
- cks2 (CDC28 protein kinase regulatory subunit 2): implicated via orthology, IEA based on CKS1 (Sce)
- ppp2r1bb: implicated via orthology, IEA based on PPP2R1B (Hsa)
- hbl4: implicated via orthology, IEA based on MBL2 (Hsa)
- chrnb4: implicated via orthology, IEA based on CHRNB4 (Hsa)
- sod2 (superoxide dismutase 2, mitochondrial): implicated via orthology, IEA based on SOD2 (Hsa)
- gata1a: marker via orthology, IEA based on GATA1 (Hsa)
- pole: implicated via orthology, IEA based on POLE (Hsa)
- stim1a (stromal interaction molecule 1a): implicated via orthology, IEA based on STIM1 (Hsa)
- myd88: implicated via orthology, IEA based on MYD88 (Hsa)
- sftpbb: marker via orthology, IEA based on SFTPB (Hsa)
- cftr: implicated via orthology, IEA based on CFTR (Hsa)
- ezh2: implicated via orthology, IEA based on EZH2 (Hsa)
- hp: marker via orthology, IEA based on Hp (Rno)
- myca: marker via orthology, IEA based on MYC (Hsa)

Identifier: DOID:1324
Synonyms: cancer of lung; cancer of the lung; lung cancers; MAP3K8-RELATED CONDITION; PPP2R1B-RELATED CONDITION; pulmonary cancer
Parent terms: is a respiratory system cancer; is a Lung Neoplasms
Child terms with annotated genes: bronchus cancer (492); lung carcinoma (515); pulmonary blastoma (4); adenosquamous lung carcinoma (1); pulmonary neuroendocrine tumor (3)
